# MAP3K15 (mitogen-activated protein kinase kinase kinase 15)

Organism: Homo sapiens
Source: KEA3, The Kinase Library library
Content: substrates predicted from peptide-array kinase motifs

Predicted substrates (855):
CLASP1, ICAM3, EIF4EBP1, H4C8, KIRREL1, TACC3, SYK, CAMSAP2, NELFA, CCT3, DBNL, ECT2, SH2D4A, SIAH1, ASPSCR1, PAK6, PRC1, TUFM, DCLK2, CCT8, NHERF1, LATS1, PACSIN2, STK26, MAZ,
ZMYM3, USP28, MTSS2, CNOT12, ITCH, SCN1A, CCDC9, FSCN1, TMEM63A, H3C7, TAF6, DDX56, GSDME, H4C3, FAM241B, ACTA2, PRKACG, TBC1D4, CDK5R1, RANBP2, MKI67, MPHOSPH9, CCNY, NHSL3, HSPB8,
TERF1, ULK3, GANAB, MOB1B, UGDH, CYB5R3, TCF20, ATP5F1B, NAB2, PIP4K2A, DIP2A, HNRNPF, ENPP2, DCLRE1C, PLD1, HSF4, MYH1, SLC30A1, NOP2, KLF10, CASR, CHAMP1, GTSE1, EPS8, SHROOM3,
PPIP5K1, NEB, H3-3B, ANXA2, TAMALIN, RPTOR, PI4KA, ALYREF, PTPRJ, PALM2AKAP2, TUBA4A, PYGO2, FRMD5, PRRC2C, CIC, ARMC1, PPP2R5D, SRRM1, PCF11, DAG1, DENND1A, TUBA3E, RPS2, ABCC4, CARMIL1,
ZMYND8, CCNF, HECA, YTHDF3, SCYL2, ADRA2A, EDNRA, STRN4, BCAR3, FERMT3, HSPA1A, MED29, AMOT, KCNQ1, COBLL1, VHL, SMCR8, DDX17, TBC1D10C, MICAL1, UBA1, MYOF, ILF3, EGFR, SRSF2,
FUBP1, FLNA, USP32, ERBIN, TTK, ZC3H13, ZC3H12A, ACTA1, PARVA, ANXA1, H3C2, CDCA7, RAB44, KCND3, C2CD5, ASIC2, PPFIBP1, SFRP4, FERMT2, FLII, NEDD1, LMNA, TNFRSF4, CENPC, ACTB,
GPRIN1, ACVR1B, NHS, H1-3, XIRP2, AFAP1, RPL6, NDE1, HNRNPA1L2, ATN1, CABIN1, SLC7A10, TGFBR1, CSRP1, MYO1G, RASA1, DAPP1, MAP4, AGFG1, ARHGEF18, CASP7, ARNT, CEP135, FOXK1, RIPK3,
AKT1, SRRM2, NEK6, STATH, SYDE1, PUM1, POLR2A, UBASH3B, PDCD10, CABLES1, CDCA2, GCLM, HASPIN, NCOR2, ATXN2L, KHDC3L, HSPB1, CYP2E1, FMNL2, YAP1, KIAA1549L, EHD1, CACYBP, H3C6, AKT3,
TNIK, ANK2, CCT6A, HNRNPCL4, HSP90AB1, F2R, RAF1, ACSS2, TRPM6, SYT6, STX4, CDR2L, SCAMP4, UTP25, NECTIN2, PPAT, CDK7, POLD2, RREB1, MYL9, TJAP1, BLVRA, TUBB1, PCM1, ABI1,
TRUB1, H4C14, H1-0, ARHGAP32, SIK3, GSTA4, KIF2C, ARAP3, NAV3, CASKIN2, FRMD4B, NUMB, NR3C1, SLC12A2, FAM178B, VASP, DIP2B, IRF3, PCBP2, PCNP, MAP3K11, MVB12A, SYNPO2, RPL4, DNPH1,
XRCC6, RBM25, CHRM1, FGA, NONO, SBDS, MAPRE2, DDX46, EXOC1, NUP133, PRKCB, CTTN, INCENP, RSBN1L, PGK1, MBP, LIMK2, PFKFB2, RFX7, EPRS1, PAK3, HYAL2, AMER1, SMN1, SCEL,
KMT2B, CD36, TTC7A, GOLGA4, CDCA3, AGPS, ERBB4, USP24, TTC39B, ARHGEF26, UBXN1, CDK5RAP2, LRCH1, HCK, MAP4K3, LRCH2, BRAF, CLPP, CLK2, SMTN, PDLIM5, SLC1A3, PLSCR1, PKP3, TPD52L2,
SMPD3, MYO6, FHOD1, RIF1, H4C12, RTKN, RYR1, FOXG1, SRSF8, EIF2AK2, ADRB2, FBLIM1, PRKCG, APP, KIF24, DAB2IP, FAM117B, BCAR1, MDM4, ZBTB48, MAP3K3, PLEKHA7, WDR62, ERRFI1, SRXN1,
DTL, RB1, ZCCHC7, MAFG, MCTS1, GJA1, CLTC, PRKDC, IRS1, IDH2, CDK17, MYH4, MYG1, S1PR1, TP53BP1, MAP7D1, PITPNM1, VDAC2, WWC1, ZNF830, CDK5, GIPC1, HNRNPM, LARP1, H3C13,
SBF2, CTNND1, MTA1, EIF4EBP2, LMO7, MSN, TPX2, TVP23B, PELP1, EEF1A1, ZNF217, KIF1C, IL24, PLK1, TRPM7, ELFN1, AATF, MOB1A, CTPS1, VDAC3, GMNN, KMT2D, CDCA8, PRLR, POLR1G,
FAM168B, TNS1, KRT18, HMGXB4, LRP2, ABI2, DHCR24, ARHGEF12, HNRNPCL1, CYTH2, PABPC1, TUBA1B, SRCAP, SLK, JUP, PABPC3, MISP3, RAN, TBC1D2, LRCH4, SCN5A, MYH9, HDAC5, AP1M1, BAG6,
RAB23, H4C13, RPL7, BORCS6, MAP1LC3B, MAP4K2, TMEM245, PDPK1, TKT, TUBA8, TP53, SMAD6, ETS2, HNRNPA1, NEO1, PKP2, SART1, COL17A1, DOCK5, REPS1, LRP6, H4C15, CFAP410, NFE2L2, TNNI3,
H3-7, PLA2G4A, JUND, CYFIP1, RPS7, DHRS11, PLXNB1, SRFBP1, ESAM, MAP3K7, HAUS8, CASKIN1, EEF1A2, MOSPD3, DNAJC6, BIN1, ELMO2, LPP, KPNA2, STK3, SCRN2, INF2, SUCLG1, H3-3A, CDK13,
ZNF704, SLAMF6, EIF4B, DSCAM, TUBA1A, DNTTIP2, GULP1, PLCB1, SPTBN1, NF1, MSH6, ATOX1, MYH13, SMARCA4, ERBB2, H3C14, RRP1, ADAM9, PDCD6, PCIF1, G6PD, H3C1, FRYL, PRKACB, MYOD1,
THRAP3, NCOA7, IL2RA, PIGB, MYBPC2, USP47, PHIP, UBAP1, LSM14A, PPP2R5C, RPS21, MAP2K5, PUM2, CHAF1A, BUB1, ACAP1, NAV2, MAGI3, ARHGEF17, KIF3A, STK10, SON, DES, ENDOG, TTBK1,
CDK3, MYH7, HNRNPA3, HRH1, PAK2, TRIR, KLF12, FIGNL1, MAP4K4, MED13L, CSNK2B, IL4R, NR1I2, SNRPA1, DLG5, BAIAP2L2, HNRNPCL3, ATF7-NPFF, VDAC1, DDX1, TRPV6, PRRC2A, NOLC1, PLCH1, MAP1B,
SRP72, EFNB3, BICRA, IRS2, MRTFA, PRR5L, CD226, MSL2, MID1IP1, GAS2L1, KDM5A, MAPK10, GTF3C2, TUBA3C, AFAP1L1, TSC22D4, CYBA, TTN, TMEM209, BLM, H3C15, H1-2, JUN, CDC42EP1, ENPP3,
RELB, TCOF1, SHC1, ACVR1, PER1, HOMER3, MEX3D, MPHOSPH6, POF1B, MAP2, DBP, RASSF1, TRIM24, RALGAPA2, H3C8, TOP2A, CDK16, MYH14, PHLPP1, USP6, TOR1AIP1, MYO9B, ADAR, HUWE1, AURKB,
SMARCC2, PPP1R13L, POM121C, CCNYL1, EPS15L1, MTSS1, SACK1H, PFN1, EIF4G2, TNRC6C, PKP1, PSMG1, JARID2, OBI1, POLR3D, SYNPO, RET, KIAA1671, IRAK4, PHC3, ARHGEF40, CAVIN2, GRK5, RASGEF1A, EEF2K,
KCNQ3, PRKAB1, DLG1, MARVELD2, EPS8L2, H3C10, RIGI, PURA, VIL1, MTCL1, RADX, ARHGAP21, TMEM192, H3-4, MINK1, AKT2, UCKL1, ACTG2, TMEM169, SLC31A1, SCML2, PTTG1, OSBPL5, GPX1, MIS18BP1,
H4C9, BIRC5, KCNJ1, ADCY2, ARHGAP17, SEC23A, BRD8, TXN, AHNAK, CELF1, GDI2, STK38, DAP, CSNK1D, TRPC1, CCR5, SCRIB, DCBLD1, MISP, TRA2B, ARHGAP18, KCNQ2, BMPR2, TUBA3D, ALPL,
SHB, DDX24, NIPBL, EZR, CGN, ATP8B1, DOCK6, VIM, STON2, CAPN1, MAP4K1, CAVIN3, YBX3, HNRNPL, CTDSPL2, ZNF608, NOXO1, BAIAP2L1, CDK1, SELP, SNRK, SLC12A1, PTPN14, TLK2, EPB41L4B,
KIF2A, DPYSL2, CAMSAP3, CREBBP, NCF4, TUBA1C, DDX54, SRPK2, H4C1, SOCS6, CCDC6, CAD, CARHSP1, ADAM10, PRAG1, CDK2, MARS1, STAM2, GPRC5B, RACGAP1, TTF1, TBC1D1, PRKCA, RING1, PHF12,
RCC2, GMPR2, RACK1, HNF4A, MAP7D3, KHDRBS1, H4C2, BRWD3, BPTF, NHSL1, SMG1, RHPN2, KATNA1, STK4, EPS8L1, WASHC2A, MYO10, MYH2, TBC1D5, ASRGL1, CSRP2, LIX1L, TRIP12, DCBLD2, PHRF1,
NUP210L, GARRE1, ZFHX3, H4C5, POLDIP3, HROB, PINK1, ZNF687, N4BP1, NAV1, PRKCD, DOCK10, DRD3, DDX11, DIP2C, TJP1, TRAM1, H3C12, AHDC1, ECE1, ILK, CD5, RDX, PARVB, ACD,
P4HB, PAK4, DSP, H4C11, GNS, MSX2, RIPOR3, SLC9A1, MAPK8, SENP3, CRYAB, UNK, BAX, HNRNPC, FASN, GTF2I, ACTG1, E2F4, DIAPH3, SLC12A3, WASHC2C, TNS3, RSL1D1, TAPT1, CEP120,
PYM1, FRAS1, AKNA, NHEJ1, ATF7, ADRA1A, CASS4, H3C3, NUMA1, DCP1A, UPK3BL1, LIG3, PKN1, TLX1, PDGFRA, RAPH1, H3C4, OGFR, NUP35, SLC4A1, CEP170B, STK38L, H4C4, BANK1, SNW1,
NSD2, STRN3, DDI2, LIMA1, ABLIM1, KCNA5, EVA1B, HSP90AA1, MOB3A, CCDC85C, CD84, PRKACA, LPAR1, MORF4L2, PCDH9, SATB1, TMPO, ZNF268, VEPH1, ATF2, TACC2, ITPKB, AFDN, SYNM, FHL1,
TTI2, H4C6, ORAI1, APLP2, H3C11, ATXN2, STIM1, STK11, FTSJ1, SLC20A2, ZNF207, AK3, EML4, ENPP1, SQSTM1, TPD52L1, UNG, ACTC1, ADRA1D, ZC3HAV1, TNS2, SMN2, EPPK1, CEP72, ATP5F1A,
GSE1, MAP3K9, DAPK3, CD7, IRS4
